Organism: Homo sapiens
Source: Rat Genome Database disease ontology annotations
Evidence codes: EXP inferred from experiment; IAGP association of genotype and phenotype; ISS sequence or structural similarity

Genes annotated directly (2):
- NPHP3-ACAD11 (NPHP3-ACAD11 readthrough (NMD candidate)): IAGP from ClinVar PMID:18371931
- NPHP3 (nephrocystin 3): EXP from CTD; IAGP from OMIM; IAGP PMID:12872122; 3 more

Disease: nephronophthisis 3
A nephronophthisis that has material basis in homozygous or compound heterozygous mutation in the NPHP3 gene on chromosome 3q22.
Identifier: DOID:0111114
Synonyms: adolescent nephronophthisis; NPH3; NPHP3
Parent terms: is a nephronophthisis
